# PROTEASOME-ASSOCIATED AUTOINFLAMMATORY SYNDROME 6

Organism: Homo sapiens
Source: Rat Genome Database disease ontology annotations
Evidence codes: IAGP association of genotype and phenotype

This disease is characterized by a proteasome-associated autoinflammatory syndrome with immunodeficiency.

Genes annotated directly (1):
- PSMB9 (proteasome 20S subunit beta 9): IAGP from ClinVar; IAGP from OMIM; IAGP from ClinVar PMID:25741868

Identifier: DOID:9008383
Synonyms: PRAAS6; PSMB9-RELATED CONDITION
Parent terms: is a proteasome-associated autoinflammatory syndrome
